long-chain fatty-acyl-CoA metabolic process
Caenorhabditis elegans, Gene Ontology annotations

The chemical reactions and pathways involving long-chain fatty-acyl-CoAs, any derivative of coenzyme A in which the sulfhydryl group is in a thioester linkage with a long-chain fatty-acyl group. A long-chain fatty acid has an aliphatic tail containing 13 to 22 carbons.

Identifier: GO:0035336
Synonyms: long-chain fatty acyl CoA metabolic process; long-chain fatty acyl-CoA metabolism
Parent terms: is a fatty-acyl-CoA metabolic process
Aspect: biological process
Evidence codes: IBA biological aspect of ancestor

Genes annotated directly (3):
- acs-17 (long-chain-fatty-acid--CoA ligase): involved in, IBA
- acs-4 (long-chain-fatty-acid--CoA ligase): involved in, IBA
- fard-1 (Fatty acyl-CoA reductase): involved in, IBA
